# bronchiolar epithelium

Organism: Homo sapiens
Source: TISSUES (Jensen lab), knowledge channel; confidence from 1 to 5
Aspect: BrendaTissueOBO

Genes annotated directly (1):
- GADD45A (growth arrest and DNA damage inducible alpha): confidence 4, UniProtKB-RC

Identifier: BTO:0001866
Parent terms: is a respiratory epithelium; part of bronchiole
